# Positive Regulation of Insulin Secretion (GO:0032024)

Organism: Homo sapiens
Source: Enrichr library GO Biological Process 2026
Set type: genes annotated to a Gene Ontology biological process
Resource: http://www.geneontology.org/

Genes (51):
- GNAS (GNAS complex locus)
- PDX1 (pancreatic and duodenal homeobox 1)
- ACSL4 (acyl-CoA synthetase long chain family member 4)
- IRS2 (insulin receptor substrate 2)
- DOC2B (double C2 domain beta)
- GCK (glucokinase)
- FFAR1 (free fatty acid receptor 1)
- TM7SF3 (transmembrane 7 superfamily member 3)
- ISL1 (ISL LIM homeobox 1)
- GHRL (ghrelin and obestatin prepropeptide)
- PRKCA (protein kinase C alpha)
- EFNA5 (ephrin A5)
- RBP4 (retinol binding protein 4)
- MYRIP (myosin VIIA and Rab interacting protein)
- MRGPRE (MAS related GPR family member E)
- C2CD2L (C2CD2 like)
- STX4 (syntaxin 4)
- RFX6 (regulatory factor X6)
- HLA-DRB1 (major histocompatibility complex, class II, DR beta 1)
- TRPM4 (transient receptor potential cation channel subfamily M member 4)
- LRRC8A (leucine rich repeat containing 8 VRAC subunit A)
- PRKACG (protein kinase cAMP-activated catalytic subunit gamma)
- NLGN2 (neuroligin 2)
- BAD (BCL2 associated agonist of cell death)
- GPER1 (G protein-coupled estrogen receptor 1)
- UCN3 (urocortin 3)
- GCG (glucagon)
- ADCY8 (adenylate cyclase 8)
- RAPGEF3 (Rap guanine nucleotide exchange factor 3)
- GLUD1 (glutamate dehydrogenase 1)
- AACS (acetoacetyl-CoA synthetase)
- NEUROD1 (neuronal differentiation 1)
- PHPT1 (phosphohistidine phosphatase 1)
- BAIAP3 (BAI1 associated protein 3)
- CAPN10 (calpain 10)
- PPP3CB (protein phosphatase 3 catalytic subunit beta)
- MCU (mitochondrial calcium uniporter)
- RAPGEF4 (Rap guanine nucleotide exchange factor 4)
- NNAT (neuronatin)
- TCF7L2 (transcription factor 7 like 2)
- PRKACB (protein kinase cAMP-activated catalytic subunit beta)
- PSMD9 (proteasome 26S subunit, non-ATPase 9)
- PRKACA (protein kinase cAMP-activated catalytic subunit alpha)
- GPLD1 (glycosylphosphatidylinositol specific phospholipase D1)
- SIRT6 (sirtuin 6)
- SOX4 (SRY-box transcription factor 4)
- BLK (BLK proto-oncogene, Src family tyrosine kinase)
- ALDOA (aldolase, fructose-bisphosphate A)
- PLA2G6 (phospholipase A2 group VI)
- SLC30A8 (solute carrier family 30 member 8)
- TUNAR (transmembrane neural differentiation associated intracellular calcium regulator)
